porokeratosis
Saccharomyces cerevisiae S288C, Alliance of Genome Resources disease annotations

A heritable disorder of faulty keratinization characterized by the proliferation of abnormal clones of KERATINOCYTES and lesions showing varying atrophic patches surrounded by an elevated, keratotic border. These keratotic lesions can progress to overt cutaneous neoplasm. Several clinical variants are recognized, including porokeratosis of Mibelli, linear porokeratosis, disseminated superficial actinic porokeratosis, palmoplantar porokeratosis, and punctate porokeratosis.

Identifier: DOID:3805
Synonyms: disseminated superficial actinic porokeratosis; linear porokeratosis; palmoplantar porokeratosis; punctate porokeratosis
Parent terms: is a keratosis; is a Genetic Skin Diseases
Evidence codes: IEA electronic annotation

Associated genes (3):
- ERG12 (mevalonate kinase): implicated via orthology, IEA based on MVK (Hsa)
- ERG20 (bifunctional (2E,6E)-farnesyl diphosphate synthase/dimethylallyltranstransferase): implicated via orthology, IEA based on FDPS (Hsa)
- MVD1 (diphosphomevalonate decarboxylase MVD1): implicated via orthology, IEA based on MVD (Hsa)
